# autosomal recessive distal hereditary motor neuronopathy 8

Organism: Mus musculus
Source: Alliance of Genome Resources disease annotations
Evidence codes: IEA electronic annotation

An autosomal recessive distal hereditary motor neuronopathy characterized by onset of distal muscle weakness mainly affecting the lower limbs and resulting in difficulty walking and that has material basis in homozygous or compound heterozygous mutation in the SORD gene on chromosome 15q21.

Associated genes (1):
- Sord (sorbitol dehydrogenase): implicated via orthology, IEA based on SORD (Hsa), Sord1 (Dme), Sord2 (Dme)

Identifier: DOID:0081427
Synonyms: distal hereditary motor neuropathy, autosomal recessive 8; HMNR8; sorbitol dehydrogenase deficiency; sorbitol dehydrogenase deficiency with peripheral neuropathy; SORDD
Parent terms: is a autosomal recessive distal hereditary motor neuronopathy; is a Inherited Peripheral Neuropathy
